Gene list: Tuberomammillary nucleus, ventral part
Species: Mus musculus (genes given as human orthologs)
Database: Harmonizome dataset Allen Brain Atlas Adult Mouse Brain Tissue Gene Expression Profiles
Set type: tissue
Association: gene-tissue associations by differential expression of gene across tissues
Measurement: gene expression by in situ hybridization

High expression (1644):
DDX5, ALPI, MSRB2, DNAJC13, KIF17, NICN1, GOLT1B, TYK2, EPHA8, PCBD1, LRRC45, ACSS1, FOXM1, CWC25, DDX20, GAN, VN1R4, ZBTB24, RECQL5, PIWIL4, EYA4, PLCD1, ALDH1L1, DUSP29, NIT2,
ACCS, WASHC1, TAOK3, HGFAC, PAX9, DDX47, SARDH, MRPL24, CXCL17, RFX1, MEIOC, TMEM106A, SNF8, TIMCC, SMAD2, GPR62, ING4, RNASE4, RBM4, ZC3HC1, HNRNPM, EZH2, TRIR, CLTA, IL17RB,
CLDN10, LOXL3, NHLH2, GRINA, ARHGAP21, RAD51AP1, LSM10, LHFPL4, NCSTN, TIMM50, IL38, DPM3, ZBTB35, IDO2, AFF4, SLC15A2, BEX4, IPO4, SLC26A6, EBNA1BP2, OSTC, PIEZO2, CCDC6, SET, SAV1,
TXNRD3, BPIFA1, SLC1A4, METTL21A, TMEM38B, TMEM53, CDK18, TUBB2A, AMDHD2, ARG1, TNK1, ABHD14B, RPS6KB2, GTF2H1, CARD11, USP16, SENP6, MRM3, FARS2, MATR3, TXNL4B, ZNF275, GLE1, DCBLD1, NR1H3,
CNPY4, TEFM, ARMC8, TMEM253, PPAN, TRHDE, TXN2, TRMT1L, ALOX15, RSU1, RAB24, KDM4B, LTB4R, PTDSS2, NUCB2, CORO1C, CALML5, MATCAP2, STN1, ESCO2, ATG7, WIF1, MPO, DENND10, XXYLT1,
GSTM4, TCEAL6, PACRGL, LANCL1, FASTKD5, NPL, PLPP5, MEGF6, EMP3, TOX4, OBSCN, MRNIP, PJA1, FAM199X, HDC, FANK1, STARD7, SLC2A4, MRPS18B, USP1, ADAMTS8, GPAT2, ABCG2, RPL12, FRG1,
ATXN10, MAGEB16, UCKL1, PEX2, FOXJ3, SEC31B, CCDC93, GALNT11, ASB5, MAP3K8, SPACA4, FIBP, RFC4, ARHGAP22, TMEM161B, DRC4, RFX6, APPBP2, UNG, GFI1, MED27, SDHAF2, PLBD1, SMIM14, PEX12,
FAM78A, PDGFRB, UGT1A3, VTN, SRSF11, C8orf33, PKIG, C2orf76, GPC4, CCDC51, CHD4, VMA22, TMEM218, HCK, WNT6, KCNV2, FBXL5, ISL2, SLX4, ECHDC1, CHGA, NMRK1, DENND1C, EMCN, DNASE2,
SPON2, RASSF6, STAT5B, HAUS8, ATRAID, DAPL1, FBXL4, FCRL5, MTMR10, ATF3, ANGEL2, SPATA4, KRCC1, MIER2, IL21, PILRA, TRAPPC6B, CCNB1, RIOK1, ARSK, MCMDC2, RPS23, AEBP2, MAPKAP1, NR4A2,
TATDN1, SLC5A2, LRRC40, C10orf71, RPS28, SHOC2, JPT1, NCAM1, PCDHGA12, REEP3, TRIM63, STXBP6, STK11IP, GTPBP10, RPA3, PFDN5, SLAMF9, TGFBR1, DHX57, IMPG1, RERE, CANT1, IFIT1B, RRAS2, POLR2D,
G3BP1, TP53BP1, TXNDC11, LSG1, FLT4, RAB23, ENTPD6, MAPK12, MEF2B, TLR6, PADI6, ALKBH3, SSR4, EMILIN1, SECISBP2, PDIA5, CD247, YIPF7, SNU13, GFPT2, CLEC10A, CCL22, DTX3L, SAA2-SAA4, LMAN2L,
SLC30A5, CPSF3, FXYD5, ARHGAP17, P3H4, TICRR, RETSAT, RBPMS2, RCAN1, TSPAN12, PANX3, FKBP10, RBM11, KIF24, COMMD3-BMI1, SEPTIN7, RAD51B, RNF19A, CLDN22, NUPR1, RTCB, GPX6, TNXB, ADH7, MCM2,
IL18BP, TFAP2D, TINAGL1, GNGT2, GPN2, DBR1, FOXS1, RAB38, OMA1, KATNBL1, HMG20B, SETD1A, AHNAK, KASH5, ISG15, SLC28A2, GET3, SOCS2, TNFRSF11B, NUDCD2, ARHGAP9, APOC4, ANXA13, SOFU1, C9orf40,
TKT, RPS26, ECE1, RAB8A, ARL10, DDI2, ZNF469, MGAT1, VWA5A, PRMT6, GNAS, CUL7, ARID4A, DCXR, CCL2, MYCBP2, CLRN3, U2AF2, CETN3, PLEKHO2, BSX, BMP15, SMC2, RNF121, MTF1,
RBM17, NCF4, BSPRY, MYOF, CDK7, NKG7, EEA1, TNRC6A, TNPO3, KCNJ8, EPCIP, SPATA21, STEAP3, ITGA10, RIN2, GTF2I, SPAG11B, SLC16A14, CINP, EXOSC5, THBD, GAS1, ZNF618, SLC61A1, KHSRP,
CRABP2, CRIPTO, DOCK7, POLR2H, NEUROG3, COMMD5, AHSG, ADI1, POLR2C, KCNK18, APOOL, CD3G, MYH14, NOP56, HIRIP3, CACUL1, TRARG1, CCDC122, CCDC106, SYNPO2L, THG1L, PPCDC, PABPC4L, TM9SF1, KIF18A,
BCL3, MORN4, PRKAB1, TEX28, OLFML2B, RALGPS2, HEMGN, EDN3, VNN1, CDK4, SFXN1, EPS8L2, NRSN2, REPS1, HLA-DQA1, ARHGAP36, IRGC, UPP2, LGALS9B, B3GNT3, GPRC6A, HARS2, KICS2, NKAPL, KREMEN1,
PELI2, NHP2, ALDH2, MOGAT2, PCTP, TMEM97, PHF23, CYP2E1, HOOK3, OR7A17, ZBTB11, POLD2, ASF1B, MYO1C, SBNO2, YWHAB, GTF2IRD1, ARL8A, C11orf24, DNAJC24, POLR1G, ABHD16A, KLHL18, ACOXL, HAO1,
ZNF672, SOST, MRPS18C, RPP21, C1QL4, GPR35, MTMR4, TOP1, CD1D, LILRA5, MAJIN, STX12, SLC47A1, AIMP2, UBE2Q2, OR6S1, DHFR, EGFLAM, AADAT, TMEM120A, P3H1, USP50, FKBP3, SLC6A11, CD79A,
DLX1, GPN3, PHTF2, KLHL5, SMG9, NUB1, AKR1B10, FAM114A2, EVL, PLSCR1, ZFAND3, SLC7A6, EAF2, CD96, ANGPTL3, CANX, USB1, CDKN1A, DEFB116, CD300E, PKP1, RALBP1, MTSS2, RHBDD2, GRAP2,
NIBAN1, PTGES3, OAZ1, CCN4, GPR34, NATD1, SDS, DMWD, PARD6G, GGT1, OR10S1, VAT1, CAPNS1, GHRHR, RNPS1, FBP1, TRIM6, SRD5A2, NANP, SH3YL1, SLC6A20, UPK1B, DEPDC1, PCDHB14, CBR1,
MND1, TRIM38, SST, CNTF, LIAS, BIK, GRM8, GSTA3, SLAMF7, PNCK, SLC25A24, CIDEB, C17orf58, PPM1G, MAOB, PAFAH1B2, MKNK1, DRAM2, AAR2, DYNLT4, SAMHD1, MEX3D, GABRB1, POP1, RGS3,
EFCAB7, CMKLR2, PDLIM7, KCTD11, PDIA2, VILL, PTGER4, ETFDH, AMACR, ARPC1A, SHD, CRTAP, DRAM1, MMP1, RLBP1, KAT8, TMEM144, SSBP4, PRR5, TBX19, SCP2, ARHGDIG, JAG2, ADISSP, ARPC1B,
FTSJ1, MYLK, PDZK1IP1, HSF2, KLK3, FABP3, INSL5, FGL1, SNX11, TYROBP, NELFE, CYB5D2, PARP9, ARID3A, TMEM59L, CDCA3, N4BP2L2, IGF2BP3, UCK2, DMAC1, DSG1, ACER3, FLYWCH2, FAAP100, L3MBTL1,
PYGL, RPL7L1, ZDHHC20, DCAF17, DEGS2, MAB21L3, PHF12, QPCT, CYP4F22, EVA1A, RASSF1, PKD2, TRAFD1, AGTR1, GPR4, CHAD, BPIFB1, PABPC4, ERMAP, TRMT11, SLC9A6, TMCO4, CTSK, CREB3L3, SFPQ,
PRND, GABRP, MEGF8, F3, DNAJB12, PICALM, FASLG, SESN2, DNAJC5G, MTHFD2, DDIT4L, TMEM186, VWA2, LAT, TAP1, PSMG2, BLOC1S1, LIPH, NTSR2, ADAMTS2, CNTD1, ZFP36, CXCL13, SLC4A1, PUM3,
CYP3A5, RSRC1, PARP14, MUC13, PDE6B, SYTL1, RGS7, PNMA2, MED7, TMC6, PDE4B, RTL8B, CASQ1, B3GALNT1, HYAL1, TADA2A, ISL1, RIMOC1, MAP7D3, GAST, LMBR1L, MOSPD1, SPMIP3, TRIM17, ZNF2,
CST7, CDKL4, SGSM1, NIF3L1, TMEM11, XPO6, PPP4C, SMG5, SLC18A2, HFM1, FBLN1, STAMBPL1, HADH, RALGDS, TNFSF14, SLC38A7, IDNK, CCL21, COX7A2L, RESP18, EPGN, DUOXA1, LRRN4CL, ME2, HBP1,
FNDC3A, SLA2, CDC73, EYA1, CAAP1, EDAR, MLC1, SYT6, TMEM176A, RNF170, PLA1A, HCAR2, TAS2R42, DMTF1, ATF7IP2, IWS1, UNC119, ZC2HC1B, HPCAL4, UGT2B28, TM9SF4, MACROH2A1, PDK3, ADGRG1, TSR3,
MAB21L4, CYP39A1, RHBDF2, WDR31, DERA, OAS1, ZNF276, SLC26A8, ADCY6, ANO1, ARL6IP1, POLE2, FANCC, CMBL, RIPK3, BLOC1S3, ANKRD49, GNAT2, TEX46, DHRS7C, MRPS6, LARP7, RPS16, TMEM242, KIF2C,
ELOVL3, ADCY7, DUSP19, BHLHA15, ABCC12, HOXC9, PCDHB5, PLEKHF1, MAPK8IP3, RNF40, CLCF1, UGT1A4, CTPS2, CFAP58, MMP3, MACC1, SLC5A3, ACTN4, POU2AF1, BCAT2, SDCBP2, FAM89B, ADAT2, LRPAP1, SH3KBP1,
NECTIN2, PMS1, C19orf47, HHAT, FREM1, ITM2A, CCS, PCSK1N, TMEM125, TREX1, RNF130, NAA80, NPHS2, KDF1, AMBRA1, USP15, CYB561D2, TMPRSS11D, CD200, TUBG2, DCDC2, C1orf198, PLA2G2C, SFXN2, A1CF,
FIBIN, TMEM168, CNTROB, SLC28A3, GCLC, WDR77, GATC, ANAPC4, GNRHR, NOC2L, PDIK1L, RASSF4, PTS, CRIP3, SPEF1, JARID2, BORCS7, NPC1, MARS1, CBX2, NFYC, CACNG4, SLC35F6, PGM2, PDE6A,
LSM14A, LSP1, NDUFB4, MIB2, PAFAH2, AKNAD1, UGP2, PSMG3, HACL1, U2SURP, LRRC30, FABP5, BCS1L, RNF139, GALNS, CRP, HSP90B1, CENPO, SNX20, PLA2G1B, ABHD4, CDKAL1, ISM1, GULP1, MORN3,
PELI1, HAUS4, AGPAT5, NPFF, ZNF205, RFC3, KIF3A, YTHDF2, ANKS3, ZXDC, MCM5, ZBTB10, EIF3B, WTIP, ARL6, GBP6, MSH2, TTLL9, DEPP1, RPL6, E2F1, KCTD5, HEATR6, FAHD1, EIF4A1,
TIGD3, TAF1A, TMPRSS7, TFAP2C, COMMD10, GINS4, DDB2, PCSK1, BCL2L10, LSM1, BARHL2, CREB3L1, CPN1, P2RY14, OVCH2, MYL6B, CYP1B1, XRCC4, PSKH1, MEPCE, ZNF623, HDGF, RBM12, IL6R, GMPR2,
NLE1, SNAP23, C19orf81, SLC17A2, DNAJC16, RPS24, CHPT1, ZBTB49, DNAAF6, SRD5A1, MELTF, CAV1, CD86, MYBPC2, TMED3, FMO1, HTR3B, NARF, KYAT1, RHPN1, EIF3M, BBOF1, ZBTB48, SRMS, RIOK2,
RFX2, KRT73, DCPH1, VSIG1, NADSYN1, ZSWIM5, EIF4A3, MORN5, CASP8, ATP11A, FZD1, PCDHGA6, TIMP1, GSK3B, EIF3A, LIG1, AP3B1, BNIP2, DCAF12L2, MMAA, ASB1, ARFIP1, RRAGA, SH2D1B, PAN3,
FBXO8, ZC3H8, SERPINB4, FBXL13, CDCP1, NDUFA12, IL2RA, DDX39B, LCMT1, NFIL3, IL22RA1, MATN1, TMEM205, CASTOR1, IL13RA1, MACROD1, BUB3, PIGP, CD8B, IFITM3, MYG1, SERPING1, JUND, TGM6, C16orf86,
SARNP, ADRB2, TMEM217, WHRN, TRIM28, EIPR1, TMEM165, FBXL20, PARVG, KIAA0753, CD302, FAM20A, LAMP3, CMTM3, FZD5, PDK4, LMX1B, CLDN6, PTHLH, TOR4A, FCHO2, LEPR, GALM, C1orf56, PRDM6,
NLRX1, IKZF1, ERP44, SKAP1, ZNF664, ZCCHC24, METTL18, NDUFB10, MAPKAPK3, NOD1, PSMD4, RPS13, PTPN6, KERA, HERC2, TEX12, YTHDF3, PKHD1, LMO2, RGMB, ITLN1, PEBP4, GTF2A2, SIX1, SEMA4A,
FKBP6, PRKAR1A, RASGRF1, IFT52, SLC7A11, BPIFB6, RHEBL1, NOL11, SHQ1, RBMX2, CMSS1, ADAMTSL4, SYTL4, GRHL1, CD209, MTX1, NGFR, NEK5, FAM32A, HSPB7, MAPKAPK5, NUBP2, PLA2G4A, F10, ARHGAP35,
GNB1L, MCEE, HOOK2, PCDH17, FABP12, PTPN23, ATP6V0A4, AAMP, HOXD10, KRT25, DVL1, HRH3, TCEAL7, MIOX, COL2A1, RPL37A, ALCAM, CFAP68, GLIS1, EPHX1, CDH3, NVL, WDR6, LEFTY1, EXTL3,
C15orf40, CPA1, SLC34A2, PTPRO, KRT23, MARVELD2, CFAP251, GLMP, MAD2L1, SEPTIN5, PIM2, PIGA, HIP1, DAPK2, MSI1, FCGR2A, CWC15, SNCAIP, JADE1, ENOX2, SCPEP1, RTL4, MYCBPAP, GLYR1, TOP3B,
RPL8, CHTF18, NYNRIN, MOSMO, TOP3A, SCYL1, HES7, GTF2E2, MRPS5, RTN4RL1, STYXL1, RAB7B, SORCS3, MTTP, PWP1, CHAC2, SFRP1, RNF38, APOF, NOTCH3, TRRAP, SPMIP5, CEACAM20, TAS2R14, TMEM52,
G3BP2, ZNF395, TAF1D, TMEM135, MOGAT1, NKAIN4, USE1, TBC1D10A, COL6A2, SUSD1, IL17RD, GRIN2D, MIMS1, HSPA2, MCCC2, ADH5, METTL2A, FSHB, TMEM219, LIN9, CHRNA9, ASB4, MMS19, SECTM1, ZWILCH,
RNF144B, GBP7, DEPDC7, DDHD1, CLIC6, RNF135, MORF4L2, NIPSNAP3A, ENG, CLCC1, WBP1, CCDC157, CD5, MVP, TSPAN6, TRIM47, CDH2, CDKN2C, ZNF346, GTF2F2, ERI2, TASP1, TOM1, APLN, HYCC2,
NOL8, HGD, HABP4, ADAMTS9, PLXDC2, C19orf53, METTL6, GPR37L1, CDK20, SPAG1, SGSM2, ARHGEF16, KCTD19, MPG, ACOT9, SRPK3, BIRC5, SLC25A21, CELA1, FXYD6, ZNF362, MATK, PUF60, REC114, TRIM25,
NUP42, MST1, TXNRD2, FAM178B, NAT1, FBXL8, CCDC181, DAXX, SOX4, ACTA1, MARCKSL1, PIK3IP1, CHD2, LOC81691, PIGF, FBXO43, INTS9, ADCK5, LRRC58, CAPN9, IQGAP3, LCK, CHRDL1, LDB1, RPS21,
IL10RA, RAB27B, TAPBPL, PPIH, IRAK4, EPYC, PRELID3B, ZNF14, MAPRE1, CTF1, CSNK1E, BTN1A1, HUS1, TFE3, CEP41, BRD8, TRIM39, EXOC6, PER2, PRMT7, PLEK, GFRA3, TRIM68, GABRQ, PM20D1,
CDHR5, NTSR1, PCID2, D2HGDH, ARL2BP, ELK1, GRHPR, NR2E3, PGBDF, SRBD1, SLC11A2, ENTPD1, SYCN, EMC3, ILDR1, RPAP2, NRG4, GSTO2, CISD2, METTL21C, TNFRSF17, BTC, AQP9, CENPF, HNRNPD,
TMED4, SLC2A9, DPH6, STIM1, ARHGEF2, PRSS23, URGCP, CMTR1, PAPOLA, CYP26A1, ELF3, NUSAP1, HORMAD1, TDRD5, FLOT2, RNF128, CIMAP1D, AMFR, CHST7, TMOD3, CD320, OPRL1, NUP155, ADAMTS1, LIN28B,
MAIP1, FBXO32, SPATA19, NYAP1, DYDC1, FAM162A, SLC39A7, NDUFV3, PRKAG2, SERP1, P2RX4, LOX, MIS12, C5orf46, GTF3A, E2F2, ZCWPW2, SLC35A1, TCAF1, ZFP42, TNFRSF21, PRM3, NEU3, SGK2, GPRASP3,
ASTN1, PIANP, TNFRSF1A, DMTN, TMEM120B, PSAPL1, PAK3, C3orf38, FOXB1, EIF3I, PFKFB4, GPC2, METTL14, HAND1, PCF11, TRERF1, EPN2, SNAPC5, FNIP2, ENTR1, WFDC9, NXPH4, ZNF658, ZNG1A, NSUN5,
ADAM10, VEGFB, MZT1, CLEC11A, ZDHHC4, SFT2D2, KRT39, SLC24A1, ATAT1, CREG2, RCOR2, RPL35, ENY2, FBXO2, CTC1, ANKAR, CPXM2, TASL, MIXL1, RAX, GNG4, SPRYD3, CCDC70, CCSER1, PSMD8,
USP27X, DNAJC11, AVPR2, SHC4, NYX, NUDT1, TMUB1, ESRP2, PIK3C2G, PLD3, CSPG5, RIPK1, IDI1, TATDN2, ADAT1, FOLR2, TRAPPC2L, SLC30A2, CSMD3, NUDT18, RHOF, CPA5, SCRG1, CDO1, DPEP1,
PXN, ALDH18A1, POLR2B, CPNE3, B4GALT3, TFCP2, RPL5, CIMIP4, TAT, PROC, AP4M1, GBP4, IQCE, SMARCE1, RBP1, NOX4, FXR2, TMCO5A, MCTP1, MANSC1, TRAF7, ALDH1L2, FANCB, DNAI4, ITGA8,
ADAMTS18, RIDA, EBP, G6PC2, ABHD5, ASPDH, ALDH9A1, VWA1, SLC49A4, TAAR6, RAB27A, AQP3, ACKR5, EDEM1, P2RX2, BTBD6, RAB39A, P2RX7, RETREG1, GFI1B, ETS2, TRIM55, RIMBP2, DBNL, C12orf71,
SDC4, RUFY4, MAOA, CAMK2G, SOD3, TMEM208, OXA1L, TEX11, THAP7, XPC, GDF2, MFSD6L, SYT15, DNAAF11, ZMYND19, SMPD2, HSD3B7, VAV2, TPMT, STRC, FAM167B, GPX7, LSM2, EFCAB11, MCM4,
MZF1, CST6, AZIN1, NUP43, MRGPRX3, OPLAH, PCCA, MATN2, MEP1A, GPRC5B, RPUSD1, DET1, CARHSP1, ZCCHC12, C12orf56, MARCO, ARSA, DOP1B, CCDC85A, GPR84, PES1, CD226, AGBL5, L2HGDH, SRP14,
KNG1, NME6, WBP4, GALK2, STMN1, MAGED2, DRG1, SH2D3C, RPS20, OR2B11, ART4, FOXD1, ZDHHC19, RPTN, WDPCP, TBXAS1, NAA35, FAM219B, PTPN22, PLA2G15, HNF1B, THNSL2, RIPPLY3, NAGS, SLC6A18,
AAAS, ACTG2, BOP1, PAPSS1, KRT14, ECH1, GNGT1, GSDMA, TRNT1, PPEF2, PTPN18, ACTR3, ICAM2, ZSWIM3, HOXC10, C2CD4A, GPR85, CD2AP, LRRD1, NUBPL, MAGEB18, CHD6, UBE2A, MLPH, NUTF2,
IL36B, SESN3, CYP4F8, DCTN2, GARIN1B, CYREN, PRMT2IP, C5orf63, TMEM47, DUOXA2, ALDH1A1, PGD, SIGLECL1, ATP1B4, WNT1, CHAF1A, GRAMD1A, PELP1, GHR, SNAPIN, MKLN1, NTMT1, TEX47, TMED10, HAT1,
ADCYAP1, ZFAND2A, ARL9, RCC1, CYSRT1, NOP9, AVPR1A, SSC4D, GCGR, FOSL2, ARHGEF17, LMO1, BCL2L12, PRSS50, KY, RHBDL1, CAPG, SEC16B, PCDHGA2, RNPEPL1, FAM217B, CFAP20, AUP1, BMPR1A, ESPL1,
ANPEP, INSYN2A, DDX50, TRAPPC2, CCN5, ADAMTS15, SUN5, CD81, ACADS, AR, COL5A2, DHPS, NLRP5, ZIC5, HVCN1, CRAT, SCNM1, HRAS, ENKD1, ITFG1, OR51B6, FGG, HDGFL3, BAMBI, CFAP97,
RELB, RUBCNL, SLC25A32, SHISA4, CMTM8, GJB2, NEMP1, FAM228A, MRC1, DERL2, VDR, PMEL, CELSR1, RBM28, TIPIN, TMEM52B, GLTPD2, DNM2, SSH1
